chemical compound accumulation: increased (propan-1-ol)
Saccharomyces cerevisiae S288C, Saccharomyces Genome Database phenotype annotations

Parent terms: is a chemical compound accumulation: increased

Genes whose perturbation gives this phenotype (15):
- ADH3 (alcohol dehydrogenase ADH3): null, classical genetics, 10.42% increase in n-propanol production PMID:33502852
- CAN1 (arginine permease CAN1): null, classical genetics PMID:33204707
- GAT1 (Gat1p): null, classical genetics PMID:33204707
- ADH5 (alcohol dehydrogenase ADH5): null, classical genetics, sorghum juice fermentation medium | α-amino nitrogen (270mg/ PMID:33397627
- PDC6 (indolepyruvate decarboxylase 6): null, classical genetics, sorghum juice fermentation medium | α-amino nitrogen (270mg/ PMID:33397627
- ALD4 (aldehyde dehydrogenase (NADP(+)) ALD4): null, classical genetics, 14.89% increase in n-propanol production PMID:33502852
- ILV1 (threonine ammonia-lyase ILV1): null, classical genetics, sorghum juice fermentation medium | α-amino nitrogen (270mg/ PMID:33397627
- BAT2 (branched-chain-amino-acid transaminase BAT2): null, classical genetics, sorghum juice fermentation medium | α-amino nitrogen (270mg/ PMID:33397627
- CYS3 (cystathionine gamma-lyase CYS3): null, classical genetics, 22.75% increase in n-propanol production PMID:33502852
- GLY1 (threonine aldolase GLY1): null, classical genetics, 121.75% increase in n-propanol production PMID:33502852
- ALD5 (aldehyde dehydrogenase (NAD(P)(+)) ALD5): null, classical genetics, 11.66% increase in n-propanol production PMID:33502852
- LEU2 (3-isopropylmalate dehydrogenase): null, classical genetics, 15.50% increase in n-propanol production PMID:33502852
- ALD6 (aldehyde dehydrogenase (NADP(+)) ALD6): null, classical genetics, sorghum juice fermentation medium | α-amino nitrogen (65mg/L PMID:33397627; null, classical genetics, 17.78% increase in n-propanol production PMID:33502852
- MEP2 (ammonium permease MEP2): null, classical genetics, sorghum juice fermentation medium | α-amino nitrogen (270mg/ PMID:33397627
- CHA1 (L-serine/L-threonine ammonia-lyase CHA1): null, classical genetics, 6.04% increase in n-propanol production PMID:33502852
